# normal stress-activated MAPK cascade

Organism: Schizosaccharomyces pombe
Source: PomBase single-locus phenotype annotations

A cellular process phenotype observed in the vegetative growth phase of the life cycle in which signaling via a MAP kinase cascade that is activated in response to stress is normal (i.e. indistinguishable from wild type).

Genes whose perturbation gives this phenotype (1):
- tea4 (tip elongation aberrant protein Tea4): tea4delta (deletion, cell growth assay) PMID:15936270

Identifier: FYPO:0007398
Synonyms: normal MAPK signalling in response to stress; normal stress-activated MAPK cascade during vegetative growth; normal stress-activated MAPK signaling pathway
Parent terms: is a normal cellular process during vegetative growth
